Organism: Homo sapiens
Source: Harmonizome dataset GO Cellular Component Annotations 2025
Set type: cellular component
Association: gene-cellular component associations from curated gene annotations
Measurement: association by literature curation

Genes (6):
- GTF3C1 (general transcription factor IIIC subunit 1)
- GTF3C2 (general transcription factor IIIC subunit 2)
- GTF3C3 (general transcription factor IIIC subunit 3)
- GTF3C4 (general transcription factor IIIC subunit 4)
- GTF3C5 (general transcription factor IIIC subunit 5)
- GTF3C6 (general transcription factor IIIC subunit 6)

Gene list: transcription factor TFIIIC complex
A heterotrimeric transcription factor complex that is involved in regulating transcription from RNA polymerase III (Pol III) promoters. TFIIIC contains three conserved subunits that associate with the proximal Pol III promoter element, and additional subunits that associate with sequence elements downstream of the promoter and are more diverged among species. It also functions as a boundary element to partition genome content into distinct domains outside Pol III promoter regions. (Gene Ontology, GO_0000127)
Link: http://amigo.geneontology.org/amigo/term/GO:0000127
